Organism: Homo sapiens
Source: ChEA3, GTEx co-expression library
Content: the 300 genes whose expression follows the factor's most closely across GTEx samples

Co-expressed genes (300):
EBF2, EBF1, MMRN2, CD34, AVPR2, DIPK2B, ADGRL4, MEOX2, MEOX1, LINC02237, AFAP1L1, MYCT1, GSN, CFD, CYGB, LINC02202, CD36, CD300LG, ABCA9, FAM241A, PEAR1, CLEC14A, ADCY4, WNT11, ARHGEF15,
FAM124B, GNG11, SEMA3G, HID1-AS1, ZNF366, PALMD, TIE1, LHFPL6, CYYR1, FGD5, ANGPTL2, RAMP2-AS1, REM1, KCTD12, PPARG, FZD4, GARRE1, LRRC8C, SLC66A1LP, AQP7, LINC01140, RAMP2, SOX17, ARHGAP29, GSC,
SPAAR, CDH5, VWF, APOL3, PLXND1, LVRN, GJA4, ABCA6, USHBP1, PLAC9, NRP1, HTR1F, APOLD1, PLIN1, RBMS3, VIT, AGTR1, TNS2, CLEC3B, SPRY1, HSPA12B, CAV2, UVRAG, EMCN, TIMP4,
FBLN2, BTNL9, PDGFRL, ITIH5, PLIN4, ECSCR, PHLDB1, MOCS1, PTPRM, TRARG1, TGFBR2, SHE, EPS8, TSPAN4, NOTCH4, PNPLA2, ITGB1BP1, LPL, VKORC1L1, TCF7L1, PLSCR4, ADH1B, UTRN, BMP6, ABCA10,
GPD1, TACR1, TIMP3, DLL4, SH3D19, COL15A1, NR1H3, PDGFB, ABLIM3, CAVIN1, TNMD, MFAP5, INHBB, PDGFRB, ADRA2A, ROBO4, ARHGAP31, RDH5, RAPGEF3, STEAP4, S1PR1, SPRY2, HIPK3, CIDEC, LHX6,
PODN, GHR, NFIB, PRRX1, SYNE3, ELMOD3, GGT5, SOX18, SERPINF1, ACKR3, LIPE-AS1, FGF16, FAM162B, CALHM2, LAMC1-AS1, SASH1, GFRAL, FAM110D, TMEM135, PKD1L2, VEGFB, SRPX, NEURL1B, COL5A3, LIPE,
SCARA5, SWAP70, GALNT15, EGFL7, RNF125, ANGPT4, ADAMTS5, AIFM2, CYBRD1, ELK3, HOXB-AS1, AMOTL2, MYMX, LIFR, CXCL12, ITGA7, FRMD3, MYO1C, MDFIC, FABP4, CILP, SLIT3, LINC01239, RBP7, CEP68,
EHD2, ADCY3, GABPA, ACACB, CAV1, UACA, NMT2, LDB2, EGFLAM, ESAM, TNXB, LINC00989, PKN3, TEK, LIMA1, SLC19A3, CHRDL1, NR3C1, LGALS12, SRPX2, THSD7A, ARHGAP42, FADS3, SESTD1, ADIPOQ,
FBXL3, TCF4, KDR, ECM2, PRXL2C, TMEM273, TMEM132C, THSD1, FGF10, LRRN4CL, DLC1, KANK3, HSPG2, LINC00028, CD93, FKBP9, CBLB, GYG2, F8, NEDD9, ABCA8, MRTFB, TM4SF18, GPR146, GPC3,
ADGRF5, COPZ2, PML, ABCC9, ADAMTS15, SLFN11, SCRN2, ARHGAP20, SNRK, PHLDA3, APBB2, LINC00924, SNX9, IGF2, SLC66A3, C1QTNF9, LRRC32, INPP4B, CCDC50, CYTH3, CIDEA, ANO2, LINC00648, ACKR1, SOX13,
ADIPOQ-AS1, CD248, TGFBR3, MAP7D3, ERG, MXRA8, LINC02185, CAVIN2, TINAGL1, RHOJ, LEPROT, SNTB2, RHOQ, KLF7, SHOX2, OLFML1, PLPP1, DOCK11, LINC01697, PZP2P, GABRE, SVEP1, STAT5A, ZBTB8A, RASAL2,
LINC00484, TSHZ2, SPRED2, PTPRS, PIK3CA, PEX19, FGF10-AS1, NOSTRIN, PTPN12, ESYT1, HEBP2, TMEM255B, C1QTNF5, SIK2, PCOLCE2, PTPRB, RASIP1, CPNE8, PRKAR2B, FOLR2, OR7E2P, LINC01142, NXNL1, LAMC1, CALCOCO2

Transcription factor: EBF3 (EBF transcription factor 3)
